Organism: Homo sapiens
Source: HGNC gene groups

Members (5):
MAPKAP1, MLST8, MTOR, PRR5, RICTOR

Gene group: MTOR complex 2
mTOR Complex 2 ( mTORC2 ) is a protein complex that regulates cellular metabolism as well as the cytoskeleton. References: PMID:15467718.
Identifier: HGNC group 1333
